MONOCYTE
Homo sapiens, Enrichr library TISSUES Curated 2025

Set type: genes or proteins expressed in a tissue or cell type
Resource: https://tissues.jensenlab.org/Search

Genes (76):
CLEC10A IRF8 CLIP1 CXCL5 RUNX1 TNIP3 DUSP7 GPR171 CD300E LY86 TLR2 ARIH1 LY6E RUVBL1 TFE3 RC3H2 CCL23 IL1B FPR2 TOR2A CEACAM1 VSTM1 SCO2 TXN2 NFKBIZ
CTSG CD27 CCR1 PTK2B PDE4A LILRB2 CCRL2 CCL17 TLR4 LILRB4 MT1H ADAM17 SERPINB2 PIK3C2B FCAR C1QC C1QA CCR3 HCAR3 LTC4S CXCL9 NFKBIL1 DCSTAMP TREM1 LILRA6
FBP1 NFKBIA EGFL7 ATP10D PRCC ZNF785 HHEX CXCL3 TNFSF13B MARK3 OAS3 CXCL11 CYSLTR1 IFNAR2 CXCR4 PPBP BANP SIGLEC1 CCL24 CD300LD OASL PARG SIRPA LITAF CLEC17A
CXCL1
